# DMTF1 (cyclin D binding myb like transcription factor 1)

Organism: Homo sapiens
Source: ChEA3 tissue library, upper GI
Content: genes co-expressed with the factor in samples of this tissue

Co-expressed genes (300):
ANKRD36, C4orf33, BLTP1, PNISR, DDX17, FHAD1, PCM1, CCDC191, IGSF10, CCDC39, CTC-559E9.2, RP11-234B24.5, RP5-824H1.1, RP11-629B11.4, DDX55P1, RP11-390F4.2, SUMO1P4, RP11-391L3.5, PHB1P18, CEP290, AURKAP1, FAM169A, ALMS1P1, DRD1, NHLRC4,
MAN1A2, CFAP36, SPEF2, PMS2P6, AC006978.6, CFAP263, SUDS3, BNIP3P17, DNAI3, AL356289.1, FREM2, RP11-339B21.8, HMGB1P3, EXOSC8, RP11-648L3.1, KIAA2012, HNRNPH1, RPSAP13, AADACL2, SRSF11, CCDC146, RANBP2, CPSF6, SRL, ERBB4,
RP11-1072C15.1, CFC1B, CCDC93, RP11-371A22.1, CFAP299, TUBGCP5, METRN, VWA3B, AFDN, ZNF621, ZNF66, BEND2, CFAP45, DCDC1, TYR, AKAP8L, RAB6C-AS1, CFAP92, CCDC157, KDM4C, TAS2R3, NACAP5, ALG13, RP11-339B9.1, TAS2R20,
BLK, RPGR, PTCH2, CFAP53, UTRN, PUS1, OR6K1P, SPATA2P1, RP11-307E17.11, ZRSR2, USP17L7, VNN1, GDF5, VCAN, CCDC148, FRAS1, SPAG16, CCDC14, TAS2R19, SF3B1, PIEZO2, TRMT9B, NBPF9, RP11-677M14.6, XPC,
OTUD4, WDR49, TTC16, OR4A14P, LINC00933, RP1-37M3.8, RSPH4A, RP11-462L8.2, RP11-575G13.2, GLB1L3, ANKRD26, DST, OGT, CSPP1, ANKRD11, SMAD2, MTRNR2L6, ZNF532, VPS8, PHIP, FAT4, BNIP3P10, KIF21A, ZKSCAN1, RP11-583F2.1,
NHLRC3, SMAD5, RP11-1012A1.4, SPIN2A, SPAG17, ADGRL2, CHCHD6, SHLD2P2, TAS2R31, LGR4, PAQR8, OAZ3, DNAH11, CTB-78O21.1, EP300, CTNNB1, BCAS4, SAMM50P1, MYO6, RP11-231N9.1, RP11-311B14.1, ZNF354B, UPF2, ST13P6, CCDC181,
USP25, RP11-147L13.7, MGA, NF1, ZNF840P, MYH3, MNS1, ANKRD13C, SLC44A5, CEP152, CEP192, ZNF569, IGFBP5, ABI3BP, RPS4XP10, PPP6R2, MDN1, RBBP4, RIMBP3C, WDR11, DMXL2, PPP1R9A, AC090094.1, PLEKHG2, APOB,
TBCK, GCC2, CCND2, SYNE2, ABCC5, TAS2R6P, ATF7IP, SMARCE1, CDK6, MEGF10, FAT3, OVCH2, WDR70, AC097713.5, KMT2C, BOC, RP11-313P13.4, RPS7P14, UBQLN3, CEP350, DNAH12, ARL5B, DYNC2I1, DNAI7, ZDHHC21,
RIBC2, TEX9, LGR5, NPHP1, SETD5, PDZD7, CBX5, TASOR2, CHD6, CHD2, SPRED1, TNKS, ZFP3, IGF2BP1, DNAJC3, AP004289.2, PANK3, ETNK1, RPS6KA3, NID1, NEB, RP11-483G21.3, TSNAXIP1, WDR74, DDHD1,
RBM39, DNM3, PDGFRA, C2CD5, PARD3B, RP11-863K10.4, LRRC7, MIB1, CFAP73, CFAP57, RP11-341D18.2, RPL4P6, FBN2, GON4L, MATR3, THSD1, CFAP43, SCAF8, PCCB, MEIG1, AC019070.1, TEX47, RASGEF1B, CDON, SCAF4,
LDHAL6CP, RP1-281H8.3, METTL2A, NANOGP5, ARID1B, FGGY, SERPINA6, TXLNGY, HECW2, CREG2, BRWD1, USP17L2, BTN2A3P, ZNF793, TTC29, CPS1, ALB, AHSA2P, WSB1, IFNK, RP11-144O23.8, LRP1B, ATM, PLCG2, SLC4A4,
TRIM37, DOCK10, GOLGA8A, AC005086.2, GAL3ST1, SESN3, TEX56P, ZNF207, SFPQ, ANGEL2, DNAH6, FBN1, TSEN2, AFP, TAS2R46, RELN, COL4A5, CD46, AGKP1, AP3M2, PDS5A, SACK1A, AC006994.1, ERLEC1, DOC2A
